Organism: Mus musculus
Source: CellMarker 2.0
Tissue: Gut
Condition: normal

Marker genes (1):
- Reg4 (regenerating islet-derived family, member 4): review (PMID 33640383)

Cell type: Hormone-producing enteroendocrine cell, Gut
Papers: Recent advances in organoid development and applications in disease modeling. Biochimica et biophysica acta. Reviews on cancer 2021 (PMID 33640383)
